Transcription factor: PCGF6 (polycomb group ring finger 6)
Species: Homo sapiens
Database: ChEA3 tissue library, skin
Content: genes co-expressed with the factor in samples of this tissue

Co-expressed genes (300):
VBP1, TRA2A, YTHDF2, LSM11, SUMO2, C2orf69, SPAG16, CH507-9B2.9, COIL, NACA3P, ZNF677, MBIP, NDUFA5, RALA, NACA4P, MAT2B, RMI1, SRP9, RAB1A, EIF4E, RAB28, DENR, ATF1, UBE2N, UBE2B,
ZBTB18, ARL6IP6, PPP6C, CCDC152, CCDC117, NADK2, MEAF6, USP6, AK7, TSNAX, TRAPPC6B, DCK, CTD-2287O16.1, CDC37L1, NAP1L2, TSPAN13, CPS1, MMD, C5orf15, SMNDC1, ZC2HC1A, PANK1, IER3IP1, RPL23, TRIM36,
RAB14, MYLK4, HNRNPH1, ACADL, PSMD5, XK, THAP5, DIMT1, DNAJC25-GNG10, PHYHIPL, PREPL, ZFAND6, NPTN, ETFBKMT, SRSF2, CTD-2290C23.1, PTMA, PEX11B, UBE2E2, EEF1AKMT2, SEH1L, RP11-569G9.7, POLR2M, RIOX2, PPP4R3A,
C1orf56, CNOT7, HDIP1, GHITM, SUMO1, GRSF1, CLDN8, NPY1R, PCMTD1, RP11-35D5.4, HNRNPR, AP3S1, GIPC2, ANKRD46, SRGAP2C, H3-3A, GABARAPL2, YTHDC1, PM20D2, ZNF273, ZNF418, MRFAP1L1, RP1-278E11.3, FAM153A, SHLD2P1,
PPP1R2, TIFA, ACBD5, TFAP2C, PUS7, SMIM13, RWDD4, HSF2, TNFRSF13C, SIAH1, C1orf52, SRRM1, HMGB1, CNTD1, SELENOT, C10orf88, CARNMT1, OARD1, PET117, LSM14A, OBI1, ID4, RAB40B, BLOC1S2, RAB6A,
NEIL2, CA13, CD9, OTUD1, ZRANB2, PPIL3, CLINT1, CEP44, PAQR3, TRIT1, CLPX, CUL4A, MAP4K5, NHLH2, STXBP3, FAM204A, BRMS1L, PI4K2B, CHMP5, MKRN1, MOB1B, CPOX, FAM153B, LBR, MANSC1,
TAPT1, CHPT1, CAPZA2, RP4-635E18.9, RFFL, GLB1L3, MTHFD2L, RNF2, OSBPL11, RHNO1, PPP2R5E, PCMT1, TMED2, EAF1, BTC, PCNP, GCH1, GINS3, PRPF38B, RCCD1, GATM, TMPRSS11GP, CDX4, RALYL, CLDN16,
ADSS2, C4orf46, LRRC1, LRRC75A, TMX3, PRRC1, PDCD4, SPIN4, TMX1, VAPA, MAGT1, GLCCI1, ISCA1, TMEM126B, TUSC1, RPL12P38, TTC32, RAB6D, HESX1, PPM1B, TMEM128, CCDC43, GPRASP3, BTF3L4, PPP3CB,
ARHGEF35, IKZF5, CISD2, PHF6, ZFP14, REST, RABL2A, ZMPSTE24, UBE2D1, PPIG, COX18, ZNF548, WTAP, RPIA, SDE2, GMCL1, SPCS1, HOXA3, VPS26A, CLDND1, EIF1AX, AP1AR, CD1A, PRIMPOL, AC005251.3,
RWDD3, CCL15-CCL14, COQ10B, CLCN3, ZNF599, MAPK8, SS18L1, C1orf210, SMIM14, RAMAC, ALG13, GJA1, CHRFAM7A, CNOT6, ZNF550, BRD3OS, MYB, C11orf71, TMBIM4, LDLRAD3, RUNDC3B, GIMAP2, MTMR11, ZNF345, DBR1,
ARGLU1, PEX13, SLC22A5, H3-3B, KLRF2, NXT2, GEMIN2, THAP1, HMGN3, OR7E28P, LENG9, IMPA1, CD1E, ACBD3, EVI5, SNIP1, CMPK1, TMEM14A, GABPB2, RERGL, GTF2IP1, MCMBP, SLC30A9, KCTD6, AC011043.1,
TMA16, COX20, KDM2B, ZNF772, ANKRD62P1, SLC25A30, FAM161A, GCA, HIPK1, COMMD2, PCDHB16, COQ2, SUDS3, RAB21, AC002310.17, MIX23, PRPS2, IMPACT, P2RY1, AL928654.7, CACNB2, YTHDF1, ZCCHC10, SRP19, PRKAA1
